# GOBP_OPTIC_CUP_MORPHOGENESIS_INVOLVED_IN_CAMERA_TYPE_EYE_DEVELOPMENT

Organism: Homo sapiens
Source: MSigDB 2026.2.Hs, GO biological process

optic cup morphogenesis involved in camera-type eye development

Members (6):
WNT16, TFAP2A, PHACTR4, SOX11, WNT5A, PAX2

Exact source: GO:0002072
